Organism: Homo sapiens
Source: Enrichr library BioPlex 2017
Set type: proteins that physically interact with the named protein or belong to its complex
Resource: http://bioplex.hms.harvard.edu/

Genes (11):
ST8SIA4, IFNA21, PLAUR, LACRT, SCGB1D1, SDF4, CRP, IGFBP1, SIAE, PTCH1, SCGB2A2

Set: NDST2
